GO term: zinc ion import into Golgi lumen
Species: Candida dubliniensis CD36
Database: Gene Ontology annotations
Description: The directed import of zinc(2+) from the cytosol across the Golgi membrane into the Golgi lumen.
Identifier: GO:1904257
Synonyms: cytosol to Golgi apparatus zinc transport; zinc II ion import across Golgi membrane; zinc ion import across Golgi membrane; zinc ion import into Golgi apparatus; zinc(2+) import across Golgi membrane
Parent terms: is a zinc ion import into organelle; is a cytosol to Golgi apparatus transport
Aspect: biological process
Evidence codes: IEA electronic annotation

Genes annotated directly (1):
- CD36_46230 (metal cation transporter): acts upstream of or within, IEA
